protein transmembrane transporter activity (GO:0008320)
Mus musculus, miEAA, GO Annotations indirect mature

microRNAs (63):
mmu-miR-10a-5p, mmu-miR-10b-5p, mmu-miR-1192, mmu-miR-1195, mmu-miR-1199-5p, mmu-miR-125a-3p, mmu-miR-129-1-3p, mmu-miR-129-2-3p, mmu-miR-129-5p, mmu-miR-144-3p, mmu-miR-149-5p, mmu-miR-17-5p, mmu-miR-1896, mmu-miR-1946b, mmu-miR-223-3p, mmu-miR-26a-5p, mmu-miR-28b, mmu-miR-28c, mmu-miR-290a-5p, mmu-miR-292a-5p, mmu-miR-301b-3p, mmu-miR-3064-5p, mmu-miR-3082-5p, mmu-miR-3085-3p, mmu-miR-3089-5p,
mmu-miR-3097-3p, mmu-miR-30a-5p, mmu-miR-30b-5p, mmu-miR-30c-5p, mmu-miR-30d-5p, mmu-miR-30e-5p, mmu-miR-3110-5p, mmu-miR-329-3p, mmu-miR-33-3p, mmu-miR-33-5p, mmu-miR-339-5p, mmu-miR-340-5p, mmu-miR-3470b, mmu-miR-34a-5p, mmu-miR-34b-5p, mmu-miR-34c-5p, mmu-miR-362-3p, mmu-miR-362-5p, mmu-miR-384-5p, mmu-miR-425-5p, mmu-miR-431-5p, mmu-miR-449a-5p, mmu-miR-449b, mmu-miR-449c-5p, mmu-miR-494-3p,
mmu-miR-495-3p, mmu-miR-5101, mmu-miR-5125, mmu-miR-5133, mmu-miR-546, mmu-miR-665-3p, mmu-miR-669e-5p, mmu-miR-706, mmu-miR-709, mmu-miR-717, mmu-miR-758-3p, mmu-miR-804, mmu-miR-9-5p
